Transcription factor: HIF1A (hypoxia inducible factor 1 subunit alpha)
Species: Homo sapiens
Database: TransmiR v3, literature

Activated microRNAs (67):
- hsa-let-7a: PMID 23426184
- hsa-let-7e: PMID 23426184
- hsa-mir-103: PMID 23426184, 23712003
- hsa-mir-107: feedback loop; PMID 23426184
- hsa-mir-122: HepG2, ChIP; PMID 33792566
- hsa-mir-126: human umbilical cord mesenchymal stem cells;HEK-293T, ChIP, Luciferase reporter assay; PMID 31857259, 25200057
- hsa-mir-1271: PMID 27783707
- hsa-mir-1275: A549;H1299;PC9, ChIP; PMID 32194819, 25129238
- hsa-mir-128-1: PMID 26324126
- hsa-mir-130a: feedback loop; PMID 27783707
- hsa-mir-138-1: HEK-293T, Luciferase reporter assay; PMID 33411226
- hsa-mir-143: PMID 26311719
- hsa-mir-145: PMID 25129238, 26196183, 26311719
- hsa-mir-146a: K1, ChIP; ACT-1, ChIP, Luciferase reporter assay; feedback loop; PMID 32303750, 35198054, 26045293, 27783707
- hsa-mir-155: feedback loop; PMID 21807897
- hsa-mir-181c: PMID 17194750
- hsa-mir-182: Bone marrow-derived mesenchymal stem cells, ChIP, Luciferase reporter assay; PMID 26205124, 26309161, 38062424
- hsa-mir-183: feedback loop; PMID 26205124, 26309161
- hsa-mir-185: PMID 24198204
- hsa-mir-18b: MG-63;143b, ChIP, Luciferase reporter assay; PMID 35729160
- hsa-mir-191: LO2, ChIP, Luciferase reporter assay; PMID 29769640, 25119596, 25867965
- hsa-mir-193a: feedback loop; PMID 25129238
- hsa-mir-199a-2: feedback loop; PMID 24011070, 25876995
- hsa-mir-204: PMID 26350953
- hsa-mir-21: HEK-293T, ChIP, Luciferase reporter assay, GST pull-down assays; HN30, Luciferase reporter assay; HBE, ChIP; PMID 36303271, 37230199, 29501572, 24983504
- hsa-mir-210: HEK-293T, ChIP, Luciferase reporter assay; Cal27;SCC25, ChIP, Luciferase reporter assay; feedback loop; PMID 35488146, 30798120, 24767210, 25129238, 27783707, 24517586, 23712003, 22977270, 21555452, 17194750, 18316553, 20308562
- hsa-mir-212: HEK-293T, Luciferase reporter assay; PMID 37284939
- hsa-mir-213: PMID 23712003
- hsa-mir-214: PMID 24011070, 25876995
- hsa-mir-218-2: feedback loop; PMID 24767210
- hsa-mir-224: PMID 24767210, 28173803
- hsa-mir-23a: HT-29;HEK-293T, ChIP; feedback loop; PMID 30393198, 24517586
- hsa-mir-23b: feedback loop; PMID 25129238
- hsa-mir-24: PMID 17194750
- hsa-mir-24-1: HT-29;HEK-293T, ChIP; PMID 30393198
- hsa-mir-24-2: PMID 24517586
- hsa-mir-26: PMID 17194750
- hsa-mir-26a: HCT116, ChIP; PMID 34123772
- hsa-mir-26a-1: U87MG;, ChIP; PMID 30425242
- hsa-mir-26a-2: U87MG;, ChIP; PMID 30425242, 17194750
- hsa-mir-27a: HT-29;HEK-293T, ChIP; feedback loop; PMID 30393198, 24517586, 26292288, 27783707
- hsa-mir-29b-2: feedback loop; PMID 23467423
- hsa-mir-29c: feedback loop; PMID 23467423
- hsa-mir-301a: PMID 26460070
- hsa-mir-302: PMID 21712410
- hsa-mir-30b: PMID 24517586
- hsa-mir-30d: PMID 24517586, 27783707
- hsa-mir-3120: PMID 24011070
- hsa-mir-372: PMID 20154725
- hsa-mir-373: feedback loop; PMID 20154725
- hsa-mir-376c: PMID 25129238
- hsa-mir-382: PMID 24914051
- hsa-mir-424: feedback loop; T24, ChIP; HEK-293T, ChIP, Luciferase reporter assay; human umbilical vein endothelial cells, ChIP; PMID 20972335, 32522234, 35488146, 31461385
- hsa-mir-429: feedback loop; PMID 25550463
- hsa-mir-4299: HEK-293T，HCT116, Luciferase reporter assay; PMID 37352917
- hsa-mir-448: RL-14, Luciferase reporter assay; PMID 33108349
- hsa-mir-452: PMID 24767210
- hsa-mir-454: PMID 26460070
- hsa-mir-486: HeLa, Luciferase reporter assay; PMID 29069829
- hsa-mir-497: feedback loop; PMID 25080009
- hsa-mir-559: HEK-293T, Luciferase reporter assay; PMID 35377130
- hsa-mir-574: HEK-293T, ChIP, Luciferase reporter assay; PMID 37481161
- hsa-mir-602: PMID 27783707
- hsa-mir-623: nucleus pulposus cells, Luciferase reporter assay; PMID 34394829
- hsa-mir-646: PANC-1, ChIP, Luciferase reporter assay; PMID 29343850
- hsa-mir-687: PMID 25587068
- hsa-mir-96: feedback loop; PMID 26205124, 26309161

Repressed microRNAs (13):
- hsa-mir-101: PMID 20478051
- hsa-mir-140: HK-2, ChIP; PMID 35312153
- hsa-mir-150: scleral fibroblasts, ChIP; PMID 35034256
- hsa-mir-199a-1: HEK-293T, ChIP, Luciferase reporter assay; feedback loop; PMID 31537150, 24706848
- hsa-mir-205: PMID 23924028, 26183399
- hsa-mir-20a: HEK-293T, ChIP, Luciferase reporter assay; PMID 31368162, 26165754
- hsa-mir-299: Caov3, ChIP; PMID 28726915
- hsa-mir-30a: MDA-MB-231, ChIP, Luciferase reporter assay; PMID 38339408
- hsa-mir-326: MDA-MB-231, ChIP; PMID 35338412
- hsa-mir-338: MCF7;HCC1937, ChIP; MCF-7, ChIP, Luciferase reporter assay; PMID 32726486, 28703807
- hsa-mir-33a: WM451, ChIP; PMID 33664256
- hsa-mir-433: HEK-293T, Luciferase reporter assay; PMID 33511729
- hsa-mir-485: U251-MG, ChIP, Luciferase reporter assay; PMID 33722639

microRNAs reported both ways (1):
- hsa-mir-361: HCT116;HT29;HEK-293T, ChIP, Luciferase reporter assay; PMID 23128854, 33784010

Regulated microRNAs, direction not stated (1):
- hsa-mir-127: PMID 22962609
